Organism: Homo sapiens
Source: GeneSigDB
Tissue: Bone
Study organism: Human
Platform: affy_HG-U95Av2
Source paper: PMID 15467746, Table31

Genes (24):
AXL, CDH11, CDK2, CREBL2, DMTF1, E2F3, E2F5, EIF4A2, EP300, ID1, ITGAE, ITGB2, LAMTOR5, MAPK9, MKNK1, MTA1, PDAP1, PTK7, RAB1A, RAB2A, RHEB, TAF6, ZFP36L2, ZNF175

Signature: Bone_Ohali04_26genes
Table 3. Selected over-expressed genes in the microarray-based poor prognosis signature ES patients
